autosomal dominant nonsyndromic hearing loss 7
Homo sapiens, GenCC gene-disease validity submissions

Identifier: MONDO:0011074

Genes (1):
- LMX1A (LIM homeobox transcription factor 1 alpha): limited (autosomal dominant, Ambry Genetics); strong (autosomal dominant, Labcorp Genetics (formerly Invitae)) PMID:23226461 PMID:29754270; strong (semidominant, PanelApp Australia) PMID:29754270 PMID:29971487
